Organism: Homo sapiens
Source: Rat Genome Database disease ontology annotations
Evidence codes: EXP inferred from experiment; IAGP association of genotype and phenotype; IEP expression pattern

Genes annotated directly (23):
- CHD4 (chromodomain helicase DNA binding protein 4): exacerbates, IEP PMID:29305962
- MIR2467 (microRNA 2467): EXP from CTD PMID:35225430
- CCL2 (C-C motif chemokine ligand 2): EXP from CTD PMID:32512068
- PRMT5 (protein arginine methyltransferase 5): EXP from CTD PMID:30957988
- E2F6 (E2F transcription factor 6): EXP from CTD PMID:35225430
- BRCA1 (BRCA1 DNA repair associated): IAGP from ClinVar PMID:25741868
- KRAS (KRas proto-oncogene, GTPase): EXP from CTD PMID:30654191
- MIR873 (microRNA 873): EXP from CTD PMID:30654191
- CDK2 (cyclin dependent kinase 2): EXP from CTD PMID:33727089
- CDT1 (chromatin licensing and DNA replication factor 1): EXP from CTD PMID:35048507
- RNF180 (ring finger protein 180): EXP from CTD PMID:34998818
- CHEK2 (checkpoint kinase 2): IAGP from ClinVar PMID:26328243
- LRP6 (LDL receptor related protein 6): EXP from CTD PMID:24552774
- KIFC1 (kinesin family member C1): EXP from CTD PMID:26177331
- TLR9 (toll like receptor 9): EXP from CTD PMID:24273604
- CDK4 (cyclin dependent kinase 4): EXP from CTD PMID:33727089
- SLC2A9 (solute carrier family 2 member 9): IAGP from ClinVar PMID:25741868
- YAP1 (Yes1 associated transcriptional regulator): EXP from CTD PMID:30703373
- CDK6 (cyclin dependent kinase 6): EXP from CTD PMID:33727089
- ST8SIA6-AS1 (ST8SIA6 antisense RNA 1): EXP from CTD PMID:35730485
- RAD51 (RAD51 recombinase): EXP from CTD PMID:34998818
- CXCL8 (C-X-C motif chemokine ligand 8): EXP from CTD PMID:32512068
- ROR2 (ROR family WNT receptor 2): EXP from CTD PMID:39428718

Genes annotated directly: IAGP from ClinVar (4):
- CDC20B (cell division cycle 20B)
- CA9 (carbonic anhydrase 9)
- LOXL2 (lysyl oxidase like 2)
- MRE11 (MRE11 double strand break repair nuclease)

Disease: Triple Negative Breast Neoplasms
Breast neoplasms that do not express ESTROGEN RECEPTORS; PROGESTERONE RECEPTORS; and do not overexpress the NEU RECEPTOR/HER-2 PROTO-ONCOGENE PROTEIN.
Identifier: DOID:9006728
Synonyms: ER Negative PR Negative HER2 Negative Breast Cancer; ER negative PR negative HER2 negative breast neoplasms; Triple Negative Breast Cancer; Triple-Negative Breast Cancers; triple negative breast neoplasm
Parent terms: is a Breast Neoplasms
